Organism: Mus musculus
Source: Enrichr library KOMP2 Mouse Phenotypes 2022
Set type: genes associated with a phenotype
Resource: https://www.mousephenotype.org/

Genes (11):
Amelx, Ankrd48, Fgf20, Katnal2, Mmp2, Pdcd6ip, Rnase13, Spred2, Tmem8b, Tspan32, Xaf1

Set: Enlarged Stomach (MP:0003883)
